Organism: Homo sapiens
Source: Harmonizome dataset PFOCR Pathway Figure Associations 2024
Set type: pathway
Association: protein-pathway associations extracted from figures in published literature
Measurement: association by literature curation

Genes (7):
GSK3B, RICTOR, GSK3A, IRS1, MTOR, PDE3B, EIF4E

Gene list: PMC2954716__F4
Developmental Programming: Differential Effects of Prenatal Testosterone Excess on Insulin Target Tissues. (Pathway Figure Optical Character Recognition, )
Study: PMC2954716
Link: https://pfocr.wikipathways.org/figures/PMC2954716__F4.html
